microRNA set: cytosolic calcium ion transport
Species: Homo sapiens
Database: miEAA, miRPathDB GO Biological process mature

microRNAs (3):
- hsa-miR-196b-5p
- hsa-miR-199a-5p
- hsa-miR-4670-5p
